Organism: Mus musculus
Source: Gene Ontology annotations
Aspect: biological process
Evidence codes: IEA electronic annotation; ISO sequence orthology; ISS sequence or structural similarity

Genes annotated directly (3):
- Efemp2 (epidermal growth factor-containing fibulin-like extracellular matrix protein 2): involved in, ISS; IEA; ISO
- Pcsk5 (proprotein convertase subtilisin/kexin type 5): involved in, ISO
- Prkcz (protein kinase C, zeta): involved in, ISO

GO term: positive regulation of smooth muscle cell-matrix adhesion
Any process that activates or increases the frequency, rate or extent of smooth muscle cell-matrix adhesion.
Identifier: GO:1905609
Synonyms: up regulation of smooth muscle cell-matrix adhesion; up-regulation of smooth muscle cell-matrix adhesion; upregulation of smooth muscle cell-matrix adhesion
Parent terms: is a positive regulation of cell-matrix adhesion; is a regulation of smooth muscle cell-matrix adhesion
Regulates: positively regulates smooth muscle cell-matrix adhesion
